increased histone H3-K9 methylation at heterochromatin island during vegetative growth
Schizosaccharomyces pombe, PomBase single-locus phenotype annotations

A cellular process phenotype observed in the vegetative growth phase of the life cycle in which methylation of lysine at position 9 of histone H3 in heterochromatin islands occurs to a greater extent than normal.

Identifier: FYPO:0003746
Synonyms: increased histone H3 K9 methylation at heterochromatin island during vegetative growth; increased histone H3K9me at heterochromatin island during vegetative growth; increased histone lysine H3 K9 methylation at heterochromatin island during vegetative growth
Parent terms: is a increased histone H3-K9 methylation during vegetative growth

Genes whose perturbation gives this phenotype (2):
- rmn1 (MTREC (exosome adaptor) complex RNA-binding subunit Rmn1): rmn1delta (deletion, Chromatin immunoprecipitation experiment) PMID:24713849
- tor1 (TORC2 serine/threonine protein kinase Tor1): tor1delta (deletion, Chromatin immunoprecipitation experiment) PMID:33574613
